Organism: Danio rerio
Source: FishEnrichr library KEGG 2019
Set type: genes taking part in a curated pathway

Genes (54):
b4galt3, rpn2, mgat4c, mgat1a, dpm2, mgat1b, man2a2, man1a2, dpm3, alg1, dolpp1, st6gal2a, b4galt1, alg6, mgat4a, stt3a, rpn1, mgat3a, stt3b, alg13, mgat3b, fut8a, mogs, tusc3, alg8,
alg2, mgat5, man1b1b, dad1, man2a1, mgat4b, mgat2, dpagt1, alg11, alg12, ganabb, alg10, man1b1a, dolk, alg5, dpm1, alg9, man1a1, alg14, ddost, st6gal1, b4galt1l, alg3, mgat5b, srd5a3,
si:dkey-199f5.8, b4galt2, zgc:92907, zgc:101663

Gene set: N-Glycan biosynthesis
